Organism: Homo sapiens
Source: TISSUES (Jensen lab), knowledge channel; confidence from 1 to 5 (part 3 of 4)
Aspect: BrendaTissueOBO

Genes annotated directly: confidence 4, UniProtKB-RC, continued:
MPDZ, MPEG1, MPG, MPHOSPH10, MPHOSPH6, MPHOSPH8, MPHOSPH9, MPI, MPLKIP, MPND, MPO, MPP1, MPP2, MPP3, MPP4, MPP7, MPPE1, MPPED1, MPPED2, MPRIP, MPST, MPV17, MPV17L, MPV17L2, MPZ,
MPZL1, MPZL2, MPZL3, MR1, MRAP, MRAP2, MRAS, MRC1, MRC2, MRE11, MREG, MRFAP1, MRFAP1L1, MRGBP, MRGPRD, MRGPRF, MRGPRX2, MRGPRX3, MRI1, MRM1, MRM3, MRO, MROH7, MRPL1, MRPL10,
MRPL11, MRPL12, MRPL13, MRPL14, MRPL15, MRPL16, MRPL17, MRPL18, MRPL19, MRPL2, MRPL20, MRPL22, MRPL23, MRPL24, MRPL27, MRPL28, MRPL3, MRPL30, MRPL32, MRPL33, MRPL34, MRPL35, MRPL36, MRPL37, MRPL38,
MRPL39, MRPL4, MRPL40, MRPL41, MRPL42, MRPL43, MRPL44, MRPL45, MRPL46, MRPL47, MRPL48, MRPL49, MRPL50, MRPL51, MRPL52, MRPL53, MRPL54, MRPL55, MRPL57, MRPL58, MRPL9, MRPS10, MRPS11, MRPS12, MRPS15,
MRPS16, MRPS17, MRPS18A, MRPS18C, MRPS2, MRPS21, MRPS22, MRPS23, MRPS24, MRPS25, MRPS26, MRPS27, MRPS28, MRPS30, MRPS31, MRPS33, MRPS34, MRPS35, MRPS5, MRPS6, MRPS7, MRPS9, MRRF, MRS2, MRTFA,
MRTFB, MRTO4, MS4A1, MS4A10, MS4A12, MS4A14, MS4A15, MS4A2, MS4A3, MS4A4A, MS4A5, MS4A6A, MS4A6E, MS4A7, MS4A8, MSANTD4, MSC, MSH2, MSH3, MSH4, MSH6, MSI1, MSI2, MSL1, MSL2,
MSL3, MSLN, MSMO1, MSMP, MSN, MSR1, MSRA, MSRB1, MSRB2, MSRB3, MSS51, MST1, MST1L, MST1R, MSTN, MSTO1, MSX1, MSX2, MT-ATP6, MT-ATP8, MT-CO1, MT-CO2, MT-CYB, MT-ND1, MT-ND2,
MT-ND4L, MT-ND5, MT-ND6, MT1A, MT1E, MT1F, MT1G, MT1H, MT1M, MT1X, MT2A, MT3, MTA1, MTA2, MTA3, MTAP, MTARC1, MTARC2, MTBP, MTCH1, MTCH2, MTCL1, MTCL2, MTCP1, MTDH,
MTERF1, MTERF2, MTERF3, MTERF4, MTF1, MTF2, MTFMT, MTFP1, MTFR1, MTFR1L, MTFR2, MTG1, MTG2, MTHFD1, MTHFD1L, MTHFD2, MTHFD2L, MTHFR, MTHFS, MTHFSD, MTIF2, MTIF3, MTM1, MTMR1, MTMR12,
MTMR14, MTMR2, MTMR3, MTMR4, MTMR6, MTMR7, MTMR8, MTMR9, MTNAP1, MTNR1A, MTNR1B, MTO1, MTOR, MTPAP, MTPN, MTR, MTRES1, MTREX, MTRF1, MTRF1L, MTRFR, MTRNR2L2, MTRR, MTSS1, MTSS2,
MTTP, MTURN, MTUS1, MTUS2, MTX1, MTX2, MTX3, MUC1, MUC12, MUC13, MUC15, MUC16, MUC17, MUC19, MUC2, MUC20, MUC21, MUC22, MUC3A, MUC4, MUC5AC, MUC5B, MUC6, MUC7, MUCL1,
MUL1, MUM1, MUS81, MUSTN1, MUTYH, MVB12A, MVB12B, MVD, MVK, MVP, MX1, MX2, MXD1, MXD3, MXD4, MXI1, MXRA5, MXRA7, MXRA8, MYADM, MYADML2, MYB, MYBBP1A, MYBL2, MYBPC1,
MYBPC2, MYBPC3, MYBPH, MYC, MYCBP, MYCBP2, MYCL, MYCN, MYCT1, MYD88, MYDGF, MYEF2, MYF5, MYF6, MYH1, MYH10, MYH11, MYH13, MYH14, MYH15, MYH2, MYH3, MYH4, MYH7, MYH7B,
MYH8, MYH9, MYL1, MYL10, MYL11, MYL12A, MYL12B, MYL2, MYL3, MYL4, MYL5, MYL6, MYL6B, MYL7, MYL9, MYLIP, MYLK, MYLK2, MYLK3, MYLK4, MYNN, MYO10, MYO15A, MYO15B, MYO16,
MYO18A, MYO18B, MYO19, MYO1A, MYO1B, MYO1C, MYO1D, MYO1F, MYO1G, MYO1H, MYO3A, MYO3B, MYO5A, MYO5B, MYO5C, MYO6, MYO7A, MYO7B, MYO9A, MYO9B, MYOC, MYOCD, MYOD1, MYOF, MYOG,
MYOM1, MYOM3, MYORG, MYOT, MYOZ2, MYOZ3, MYPN, MYPOP, MYRF, MYRFL, MYRIP, MYSM1, MYT1, MYT1L, MYZAP, MZB1, MZF1, MZT2A, MZT2B, N4BP1, N4BP2, N4BP2L2, N4BP3, NAA10, NAA11,
NAA15, NAA16, NAA20, NAA25, NAA30, NAA35, NAA38, NAA40, NAA50, NAA60, NAAA, NAALADL1, NAALADL2, NAB1, NAB2, NABP1, NABP2, NACA, NACA2, NACAD, NACC1, NACC2, NADK, NADK2, NADSYN1,
NAE1, NAF1, NAGA, NAGK, NAGLU, NAGPA, NAGS, NAIF1, NAIP, NALCN, NALF1, NAMPT, NANOG, NANOGNB, NANOGP1, NANOS1, NANOS2, NANP, NANS, NAP1L1, NAP1L2, NAP1L3, NAP1L4, NAP1L5, NAP1L6P,
NAPA, NAPB, NAPEPLD, NAPG, NAPRT, NAPSA, NARF, NARS1, NARS2, NASP, NAT1, NAT10, NAT14, NAT16, NAT2, NAT9, NAV1, NAV2, NAV3, NAXD, NAXE, NBAS, NBEA, NBEAL1, NBEAL2,
NBL1, NBN, NBPF10, NBPF11, NBPF12, NBPF15, NBPF20, NBPF3, NBPF4, NBPF9, NBR1, NCALD, NCAM1, NCAM2, NCAPD2, NCAPD3, NCAPG, NCAPG2, NCAPH, NCAPH2, NCBP1, NCBP2, NCBP3, NCCRP1, NCDN,
NCEH1, NCF2, NCF4, NCK1, NCK2, NCKAP1, NCKAP1L, NCKIPSD, NCLN, NCMAP, NCOA1, NCOA2, NCOA3, NCOA5, NCOA6, NCOA7, NCOR1, NCOR2, NCR2, NCR3LG1, NCS1, NCSTN, NDC1, NDC80, NDE1,
NDEL1, NDFIP1, NDFIP2, NDN, NDNF, NDOR1, NDP, NDRG1, NDRG2, NDRG3, NDRG4, NDST1, NDST2, NDST3, NDST4, NDUA7_HUMAN, NDUFA1, NDUFA10, NDUFA11, NDUFA12, NDUFA13, NDUFA2, NDUFA5, NDUFA6, NDUFA7,
NDUFA8, NDUFA9, NDUFAB1, NDUFAF1, NDUFAF2, NDUFAF3, NDUFAF4, NDUFAF5, NDUFAF6, NDUFAF7, NDUFB1, NDUFB10, NDUFB11, NDUFB2, NDUFB3, NDUFB4, NDUFB5, NDUFB6, NDUFB7, NDUFB8, NDUFB9, NDUFC1, NDUFC2, NDUFS1, NDUFS2,
NDUFS3, NDUFS4, NDUFS5, NDUFS6, NDUFS7, NDUFS8, NDUFV1, NDUFV2, NDUFV3, NEBL, NECAB1, NECAB2, NECAB3, NECAP1, NECAP2, NECTIN1, NECTIN2, NECTIN3, NECTIN4, NEDD1, NEDD4, NEDD4L, NEDD9, NEFH, NEFM,
NEGR1, NEIL1, NEIL2, NEIL3, NEK1, NEK10, NEK11, NEK2, NEK3, NEK4, NEK5, NEK6, NEK7, NEK8, NEK9, NELFA, NELFB, NELFCD, NELFE, NELL1, NELL2, NEMF, NEMP1, NEMP2, NENF,
NEO1, NES, NET1, NETO1, NETO2, NEU3, NEU4, NEURL1, NEURL1B, NEURL2, NEURL4, NEUROD1, NEUROD2, NEUROD4, NEUROD6, NEUROG1, NEUROG2, NEUROG3, NEXMIF, NEXN, NF1, NF2, NFAM1, NFASC, NFAT5,
NFATC1, NFATC2, NFATC2IP, NFATC3, NFATC4, NFE2, NFE2L1, NFE2L2, NFE2L3, NFIA, NFIB, NFIC, NFIL3, NFIX, NFKB1, NFKB2, NFKBIA, NFKBIB, NFKBID, NFKBIE, NFKBIZ, NFRKB, NFS1, NFU1, NFX1,
NFXL1, NFYA, NFYB, NFYC, NGB, NGDN, NGEF, NGF, NGFR, NGLY1, NGRN, NHEJ1, NHERF1, NHERF2, NHLH1, NHLH2, NHLRC3, NHP2, NHS, NIBAN1, NIBAN2, NICN1, NID1, NID2, NIF3L1,
NIFK, NIM1K, NIN, NINJ1, NINJ2, NINL, NIP7, NIPA1, NIPA2, NIPAL1, NIPAL3, NIPAL4, NIPBL, NIPSNAP1, NIPSNAP2, NIPSNAP3A, NISCH, NIT1, NIT2, NKAIN1, NKAIN2, NKAIN3, NKAIN4, NKAP, NKD1,
NKD2, NKG7, NKIRAS1, NKIRAS2, NKPD1, NKRF, NKTR, NKX1-1, NKX1-2, NKX2-1, NKX2-2, NKX2-3, NKX2-5, NKX2-8, NKX3-1, NKX6-1, NKX6-2, NKX6-3, NLE1, NLGN1, NLGN2, NLGN3, NLGN4X, NLGN4Y, NLK,
NLN, NLRC4, NLRC5, NLRP1, NLRP10, NLRP11, NLRP12, NLRP3, NLRP4, NLRP5, NLRP6, NLRX1, NMB, NMBR, NMD3, NME1, NME2, NME3, NME4, NME5, NME6, NME7, NME8, NME9, NMI,
NMNAT1, NMNAT2, NMNAT3, NMRAL1, NMRK1, NMRK2, NMS, NMT1, NMT2, NMU, NMUR1, NMUR2, NNAT, NNMT, NNT, NOA1, NOAZFP, NOB1, NOC2L, NOC3L, NOC4L, NOD1, NOD2, NODAL, NOG,
NOL10, NOL11, NOL12, NOL3, NOL4, NOL4L, NOL6, NOL7, NOL8, NOL9, NOLC1, NOM1, NOMO1, NOMO2, NONO, NOP10, NOP14, NOP16, NOP2, NOP53, NOP56, NOP58, NOP9, NOS1, NOS1AP,
NOS2, NOS3, NOSIP, NOSTRIN, NOTCH1, NOTCH2NLA, NOTCH4, NOTO, NOTUM, NOVA1, NOVA2, NOX1, NOX3, NOX4, NOX5, NOXA1, NOXO1, NOXRED1, NPAS1, NPAS2, NPAS3, NPAS4, NPAT, NPC1, NPC1L1,
NPC2, NPDC1, NPEPL1, NPEPPS, NPFF, NPFFR1, NPFFR2, NPHP1, NPHP3, NPHP4, NPHS1, NPHS2, NPIPB3, NPL, NPLOC4, NPM1, NPM2, NPM3, NPNT, NPPA, NPPB, NPPC, NPR1, NPR2, NPR3,
NPRL2, NPRL3, NPS, NPSR1, NPTN, NPTX1, NPTX2, NPVF, NPY, NPY1R, NPY2R, NPY4R, NPY5R, NQO1, NQO2, NR0B1, NR0B2, NR1D1, NR1D2, NR1H2, NR1H3, NR1H4, NR1I2, NR1I3, NR2C1,
NR2C2, NR2C2AP, NR2E1, NR2F1, NR2F2, NR2F6, NR3C1, NR3C2, NR4A1, NR4A2, NR4A3, NR5A1, NR5A2, NR6A1, NRAP, NRARP, NRAS, NRBF2, NRBP1, NRBP2, NRCAM, NRDC, NREP, NRF1, NRG1,
NRG2, NRG3, NRG4, NRGN, NRIP1, NRIP2, NRIP3, NRK, NRL, NRN1, NRP1, NRP2, NRROS, NRSN1, NRSN2, NRTN, NRXN1, NRXN2, NRXN3, NSA2, NSD2, NSD3, NSDHL, NSF, NSFL1C,
NSL1, NSMAF, NSMCE1, NSMCE2, NSMCE3, NSMCE4A, NSMF, NSRP1, NSUN2, NSUN3, NSUN4, NSUN6, NSUN7, NT5C, NT5C1A, NT5C1B, NT5C2, NT5C3A, NT5C3B, NT5DC1, NT5DC2, NT5DC3, NT5DC4, NT5E, NT5M,
NTAN1, NTAQ1, NTF3, NTF4, NTHL1, NTM, NTMT1, NTN1, NTN4, NTN5, NTNG1, NTPCR, NTRK1, NTRK2, NTRK3, NTS, NTSR1, NTSR2, NUAK1, NUB1, NUBP1, NUBP2, NUBPL, NUCB1, NUCB2,
NUCKS1, NUCLEOLIN, NUDC, NUDCD1, NUDCD2, NUDT1, NUDT10, NUDT11, NUDT12, NUDT13, NUDT14, NUDT15, NUDT16, NUDT16L1, NUDT18, NUDT2, NUDT21, NUDT22, NUDT3, NUDT4, NUDT5, NUDT6, NUDT7, NUDT8, NUDT9,
NUF2, NUFIP1, NUFIP2, NUGGC, NUMA1, NUMB, NUMBL, NUP107, NUP133, NUP153, NUP155, NUP160, NUP188, NUP205, NUP210, NUP210L, NUP214, NUP35, NUP37, NUP42, NUP43, NUP50, NUP54, NUP58, NUP62,
NUP62CL, NUP85, NUP88, NUP93, NUP98, NUPR1, NUS1, NUSAP1, NUTF2, NUTM1, NVL, NWD1, NXF1, NXF2, NXF2B, NXF3, NXF5, NXN, NXNL1, NXNL2, NXPE1, NXPE2, NXPE3, NXPE4, NXPH1,
NXPH3, NXPH4, NXT1, NXT2, NYAP1, NYAP2, NYNRIN, NYX, OAF, OARD1, OAS1, OAS2, OAS3, OASL, OAT, OAZ1, OAZ3, OBI1, OBSCN, OBSL1, OC90, OCA2, OCIAD1, OCIAD2, OCLM,
OCLN, OCM, OCM2, OCRL, ODAD1, ODAD2, ODAD3, ODAM, ODAPH, ODC1, ODF1, ODF2, ODF2L, ODR4, OFD1, OGA, OGDH, OGDHL, OGFOD1, OGFOD2, OGFOD3, OGFR, OGFRL1, OGG1, OGN,
OGT, OIP5, OIT3, OLA1, OLAH, OLFM1, OLFM2, OLFM3, OLFM4, OLFML1, OLFML2A, OLFML2B, OLFML3, OLIG1, OLIG2, OLIG3, OLR1, OMA1, OMD, OMG, OOSP2, OPA1, OPA3, OPALIN, OPCML,
OPHN1, OPN1LW, OPN1MW2, OPN1SW, OPN3, OPN4, OPRD1, OPRK1, OPRL1, OPRM1, OPRPN, OPTC, OPTN, OR10A3, OR10A4, OR10A5, OR10AD1, OR10C1, OR10J1, OR10J5, OR10S1, OR12D2, OR13A1, OR13C5, OR13J1,
OR1C1, OR1E1, OR1J2, OR1J4, OR1K1, OR1Q1, OR2A5, OR2A7, OR2AG1, OR2AT4, OR2C1, OR2G3, OR2L13, OR2L2, OR2L3, OR2M3, OR2M4, OR2S2, OR2T2, OR2W3, OR2Z1, OR4C13, OR4D1, OR4D5, OR4F6,
OR4K1, OR4M1, OR4M2, OR51B5, OR51E1, OR51E2, OR51G1, OR51S1, OR52B2, OR52D1, OR52E8, OR52H1, OR52I2, OR52K1, OR52N5, OR56A4, OR56B1, OR5A1, OR5A2, OR5B2, OR5C1, OR5H1, OR5H14, OR5K1, OR5L2,
OR5P2, OR5P3, OR6A2, OR6B1, OR6F1, OR6K2, OR6Q1, OR6V1, OR6X1, OR7A10, OR7A17, OR7A5, OR7C1, OR7D4, OR8B8, OR8D1, OR8D2, OR9A2, OR9A4, OR9K2, OR9Q1, ORAI1, ORAI2, ORAI3, ORC2,
ORC3, ORC4, ORC5, ORC6, ORM1, ORM2, ORMDL1, ORMDL2, ORMDL3, OS9, OSBP, OSBP2, OSBPL10, OSBPL11, OSBPL1A, OSBPL2, OSBPL3, OSBPL5, OSBPL6, OSBPL7, OSBPL8, OSBPL9, OSCP1, OSER1, OSGEP,
OSGEPL1, OSGIN1, OSGIN2, OSM, OSMR, OSR1, OSR2, OSTC, OSTF1, OSTM1, OSTN, OTC, OTOA, OTOF, OTOG, OTOGL, OTOR, OTOS, OTP, OTUB1, OTUB2, OTUD3, OTUD4, OTUD5, OTUD6A,
OTUD6B, OTUD7A, OTUD7B, OTULIN, OTX1, OTX2, OVCA2, OVGP1, OVOL1, OVOL2, OXA1L, OXCT1, OXCT2, OXER1, OXGR1, OXLD1, OXNAD1, OXR1, OXSM, OXSR1, OXT, OXTR, P14, P2RX1, P2RX2,
P2RX3, P2RX4, P2RX5, P2RX6, P2RX7, P2RY1, P2RY10, P2RY11, P2RY12, P2RY13, P2RY14, P2RY2, P2RY4, P2RY6, P2RY8, P3H1, P3H2, P3H3, P3H4, P4HA1, P4HA2, P4HA3, P4HB, P4HTM, PA2G4,
PAAF1, PABPC1, PABPC1L2A, PABPC3, PABPC4, PABPC4L, PABPC5, PABPN1, PABPN1L, PACC1, PACRG, PACS1, PACS2, PACSIN1, PACSIN2, PACSIN3, PADI1, PADI2, PADI3, PADI4, PAEP, PAF1, PAFAH1B1, PAFAH1B2, PAFAH1B3,
PAFAH2, PAG1, PAGE1, PAGR1, PAH, PAICS, PAIP1, PAIP2, PAIP2B, PAK1, PAK1IP1, PAK2, PAK3, PAK4, PAK5, PAK6, PALB2, PALD1, PALLD, PALM, PALM2AKAP2, PALM3, PALMD, PALS1, PALS2,
PAM, PAM16, PAMR1, PAN2, PAN3, PANK1, PANK2, PANK3, PANK4, PANX1, PANX2, PAOX, PAPLN, PAPOLA, PAPOLB, PAPOLG, PAPPA, PAPPA-AS1, PAPPA2, PAPSS1, PAPSS2, PAQR3, PAQR4, PAQR5, PAQR6,
PAQR7, PAQR8, PAQR9, PARD3, PARD3B, PARD6A, PARD6B, PARD6G, PARG, PARK7, PARL, PARM1, PARN, PARP1, PARP10, PARP11, PARP12, PARP14, PARP15, PARP16, PARP2, PARP3, PARP4, PARP6, PARP8,
PARP9, PARPBP, PARS2, PARVA, PARVB, PARVG, PASD1, PASK, PATE1, PATJ, PATL1, PATZ1, PAWR, PAX1, PAX2, PAX3, PAX4, PAX5, PAX6, PAX8, PAX9, PAXBP1, PAXIP1, PAXX, PBK,
PBLD, PBRM1, PBX1, PBX2, PBX3, PBX4, PBXIP1, PC, PCBD1, PCBD2, PCBP1, PCBP2, PCBP3, PCBP4, PCCA, PCCB, PCDH1, PCDH10, PCDH11X, PCDH11Y, PCDH12, PCDH15, PCDH17, PCDH18, PCDH19,
PCDH20, PCDH8, PCDH9, PCDHA1, PCDHA10, PCDHA11, PCDHA12, PCDHA13, PCDHA2, PCDHA3, PCDHA4, PCDHA5, PCDHA6, PCDHA7, PCDHA8, PCDHA9, PCDHAC1, PCDHAC2, PCDHB1, PCDHB10, PCDHB11, PCDHB12, PCDHB13, PCDHB14, PCDHB15,
PCDHB16, PCDHB3, PCDHB5, PCDHB6, PCDHB7, PCDHB8, PCDHGA1, PCDHGA10, PCDHGA11, PCDHGA12, PCDHGA2, PCDHGA3, PCDHGA4, PCDHGA5, PCDHGA6, PCDHGA7, PCDHGA8, PCDHGA9, PCDHGB1, PCDHGB2, PCDHGB3, PCDHGB4, PCDHGB6, PCDHGB7, PCDHGC3,
PCDHGC4, PCDHGC5, PCF11, PCGF1, PCGF2, PCGF5, PCGF6, PCID2, PCIF1, PCK1, PCK2, PCLAF, PCLO, PCM1, PCMT1, PCMTD1, PCMTD2, PCNA, PCNP, PCNT, PCNX1, PCNX2, PCNX4, PCOLCE, PCOLCE2,
PCP2, PCP4, PCSK1, PCSK1N, PCSK2, PCSK4, PCSK5, PCSK6, PCSK7, PCSK9, PCTP, PCYOX1, PCYOX1L, PCYT1A, PCYT1B, PCYT2, PDAP1, PDC, PDCD10, PDCD11, PDCD1LG2, PDCD2, PDCD2L, PDCD4, PDCD5,
PDCD6, PDCD6IP, PDCD7, PDCL, PDCL3, PDE10A, PDE11A, PDE12, PDE1A, PDE1B, PDE1C, PDE2A, PDE3A, PDE3B, PDE4A, PDE4B, PDE4C, PDE4D, PDE4DIP, PDE5A, PDE6A, PDE6B, PDE6C, PDE6D, PDE6G,
PDE6H, PDE7A, PDE7B, PDE8A, PDE8B, PDE9A, PDF, PDGFB, PDGFC, PDGFD, PDGFRA, PDGFRB, PDGFRL, PDHA1, PDHA2, PDHB, PDHX, PDIA2, PDIA3, PDIA4, PDIA5, PDIA6, PDIK1L, PDILT, PDK1,
PDK2, PDK3, PDK4, PDLIM1, PDLIM2, PDLIM3, PDLIM4, PDLIM5, PDLIM7, PDP1, PDP2, PDPK1, PDPN, PDPR, PDRG1, PDS5A, PDS5B, PDSS1, PDSS2, PDX1, PDXDC1, PDXK, PDXP, PDYN, PDZD11,
PDZD2, PDZD4, PDZD7, PDZD8, PDZK1IP1, PDZRN3, PDZRN4, PEA15, PEAK3, PEAR1, PEBP1, PEBP4, PECR, PEF1, PEG10, PEG3, PELI1, PELI2, PELI3, PELO, PELP1, PEMT, PENK, PEPD, PER1,
PER2, PERM1, PERP, PES1, PEX1, PEX10, PEX11A, PEX11G, PEX12, PEX13, PEX14, PEX16, PEX19, PEX2, PEX26, PEX3, PEX5, PEX5L, PEX6, PEX7, PF4, PFAS, PFDN1, PFDN2, PFDN4,
PFDN5, PFKFB1, PFKFB2, PFKFB3, PFKFB4, PFKL, PFKM, PFKP, PFN1, PFN2, PFN4, PGA3, PGA4, PGA5, PGAM1, PGAM2, PGAM5, PGAP1, PGAP2, PGAP3, PGAP4, PGAP6, PGBD1, PGBD5, PGC,
PGD, PGF, PGGHG, PGGT1B, PGK1, PGK2, PGLS, PGLYRP1, PGLYRP2, PGLYRP4, PGM1, PGM2, PGM2L1, PGM3, PGPEP1, PGR, PGRMC1, PGRMC2, PGS1, PHACTR1, PHACTR2, PHACTR3, PHACTR4, PHAX, PHB1,
PHB2, PHC1, PHC2, PHC3, PHETA1, PHETA2, PHEX, PHF1, PHF10, PHF12, PHF13, PHF14, PHF19, PHF2, PHF20, PHF20L1, PHF21A, PHF21B, PHF23, PHF24, PHF3, PHF5A, PHF6, PHF7, PHF8,
PHGDH, PHIP, PHKA1, PHKA2, PHKB, PHKG1, PHKG2, PHLDA1, PHLDA2, PHLDA3, PHLDB1, PHLDB2, PHLDB3, PHLPP1, PHLPP2, PHOSPHO1, PHOSPHO2, PHOX2A, PHOX2B, PHPT1, PHRF1, PHTF1, PHTF2, PHYH, PHYHD1,
PHYHIP, PHYHIPL, PHYKPL, PI15, PI16, PI3, PI4K2A, PI4K2B, PI4KA, PI4KB, PIANP, PIAS1, PIAS2, PIAS4, PIBF1, PICALM, PICK1, PID1, PIDD1, PIEZO1, PIEZO2, PIF1, PIGA, PIGB, PIGC,
PIGF, PIGG, PIGH, PIGK, PIGL, PIGM, PIGN, PIGO, PIGP, PIGR, PIGS, PIGT, PIGU, PIGV, PIGW, PIGX, PIGY, PIGZ, PIH1D1, PIH1D2, PIK3AP1, PIK3C2A, PIK3C2B, PIK3C2G, PIK3C3,
PIK3CA, PIK3CD, PIK3CG, PIK3IP1, PIK3R1, PIK3R2, PIK3R3, PIK3R5, PIKFYVE, PILRA, PILRB, PIM1, PIM2, PIM3, PIMREG, PIN1, PIN4, PINLYP, PINX1, PIP, PIP4K2A, PIP4K2B, PIP4K2C, PIP4P1, PIP4P2,
PIP5K1A, PIP5K1B, PIP5K1C, PIP5KL1, PIPOX, PIR, PIRT, PISD, PITHD1, PITPNA, PITPNB, PITPNC1, PITPNM1, PITPNM2, PITPNM3, PITRM1, PITX1, PITX2, PITX3, PIWIL1, PIWIL2, PIWIL4, PJA1, PJA2, PKD1L1,
PKD1L1-AS1, PKD1L2, PKD2, PKD2L1, PKD2L2, PKDCC, PKDREJ, PKHD1, PKHD1L1, PKIA, PKIB, PKIG, PKLR, PKM, PKMYT1, PKN1, PKN2, PKN3, PKNOX1, PKNOX2, PKP1, PKP2, PKP3, PKP4, PLA1A,
PLA2G10, PLA2G12A, PLA2G15, PLA2G1B, PLA2G2A, PLA2G2D, PLA2G2F, PLA2G3, PLA2G4A, PLA2G4B, PLA2G4C, PLA2G4D, PLA2G4E, PLA2G4F, PLA2G5, PLA2G6, PLA2G7, PLA2R1, PLAA, PLAAT2, PLAAT3, PLAAT4, PLAAT5, PLAC8, PLAC9,
PLAG1, PLAGL1, PLAGL2, PLAT, PLAU, PLAUR, PLB1, PLBD1, PLBD2, PLCB1, PLCB2, PLCB3, PLCB4, PLCD1, PLCD3, PLCD4, PLCE1, PLCG1, PLCG2, PLCH1, PLCH2, PLCL1, PLCL2, PLCXD1, PLCXD3,
PLD1, PLD2, PLD3, PLD5, PLD6, PLEC, PLEK, PLEK2, PLEKHA1, PLEKHA3, PLEKHA4, PLEKHA5, PLEKHA7, PLEKHA8, PLEKHB1, PLEKHB2, PLEKHF1, PLEKHF2, PLEKHG1, PLEKHG2, PLEKHG3, PLEKHG4, PLEKHG4B, PLEKHG5, PLEKHG6,
PLEKHG7, PLEKHH1, PLEKHH2, PLEKHH3, PLEKHM1, PLEKHM2, PLEKHM3, PLEKHN1, PLEKHO1, PLG, PLGLB1, PLGLB2, PLGRKT, PLIN1, PLIN2, PLIN3, PLIN4, PLIN5, PLK1, PLK2, PLK3, PLK4, PLK5, PLLP, PLN,
PLOD1, PLOD2, PLOD3, PLP1, PLP2, PLPBP, PLPP1, PLPP2, PLPP3, PLPP4, PLPP5, PLPP6, PLPP7, PLPPR3, PLRG1, PLS1, PLS3, PLSCR1, PLSCR2, PLSCR3, PLSCR4, PLTP, PLVAP, PLXDC1, PLXDC2,
PLXNA1, PLXNA2, PLXNA3, PLXNA4, PLXNB1, PLXNB2, PLXNB3, PLXNC1, PLXND1, PM20D1, PM20D2, PMAIP1, PMCH, PMEL, PMEPA1, PMF1, PMFBP1, PML, PMM1, PMM2, PMP2, PMP22, PMPCA, PMPCB, PMS1,
PMS2, PMVK, PNCK, PNISR, PNKD, PNKP, PNLDC1, PNLIP, PNLIPRP1, PNMA1, PNMA2, PNMA3, PNMA5, PNMT, PNN, PNO1, PNOC, PNP, PNPLA1, PNPLA2, PNPLA3, PNPLA4, PNPLA5, PNPLA6, PNPLA7,
PNPLA8, PNPO, PNPT1, PNRC1, PNRC2, POC1A, POC1B, POC5, PODN, PODNL1, PODXL, PODXL2, POF1B, POFUT1, POFUT2, POFUT3, POFUT4, POGK, POGLUT1, POGLUT2, POGLUT3, POGZ, POLA2, POLB, POLD1,
POLD2, POLD3, POLD4, POLDIP3, POLE, POLE2, POLE3, POLE4, POLG, POLG2, POLH, POLI, POLK, POLL, POLM, POLN, POLQ, POLR1A, POLR1B, POLR1C, POLR1D, POLR1E, POLR1F, POLR1G, POLR2A,
POLR2B, POLR2C, POLR2D, POLR2E, POLR2F, POLR2G, POLR2H, POLR2I, POLR2J, POLR2J2, POLR2J3, POLR2K, POLR2L, POLR2M, POLR3A, POLR3B, POLR3D, POLR3E, POLR3F, POLR3G, POLR3GL, POLR3H, POLR3K, POLRMT, POM121,
POM121C, POMC, POMGNT1, POMGNT2, POMP, POMT1, POMT2, PON1, PON2, PON3, POP1, POP4, POP5, POP7, POPDC1, POPDC2, POPDC3, POR, PORCN, POSTN, POT1, POTED, POTEE, POTEI, POU1F1,
POU2AF1, POU2AF3, POU2F1, POU2F2, POU2F3, POU3F2, POU3F3, POU3F4, POU4F1, POU4F2, POU5F1B, POU5F2, POU6F1, POU6F2, PP2D1, PPA1, PPA2, PPAN, PPARA, PPARD, PPARG, PPARGC1A, PPARGC1B, PPAT, PPBP,
PPCDC, PPCS, PPDPF, PPDPFL, PPEF1, PPEF2, PPFIA1, PPFIA2, PPFIA3, PPFIA4, PPFIBP1, PPFIBP2, PPHLN1, PPIA, PPIB, PPIC, PPID, PPIE, PPIF, PPIG, PPIH, PPIL1, PPIL2, PPIL3, PPIL4,
PPIL6, PPIP5K1, PPIP5K2, PPL, PPM1A, PPM1B, PPM1D, PPM1E, PPM1F, PPM1G, PPM1H, PPM1J, PPM1K, PPM1L, PPM1M, PPM1N, PPME1, PPOX, PPP1CA, PPP1CB, PPP1CC, PPP1R12A, PPP1R12B, PPP1R12C, PPP1R13B,
PPP1R13L, PPP1R14A, PPP1R14B, PPP1R14C, PPP1R14D, PPP1R15A, PPP1R15B, PPP1R16A, PPP1R16B, PPP1R17, PPP1R1A, PPP1R1B, PPP1R1C, PPP1R2, PPP1R21, PPP1R26, PPP1R27, PPP1R35, PPP1R36, PPP1R37, PPP1R3A, PPP1R3B, PPP1R3C, PPP1R3D, PPP1R3E,
PPP1R3F, PPP1R3G, PPP1R42, PPP1R7, PPP1R8, PPP1R9A, PPP2CA, PPP2CB, PPP2R1A, PPP2R1B, PPP2R2A, PPP2R2B, PPP2R2C, PPP2R2D, PPP2R3A, PPP2R3B, PPP2R3C, PPP2R5A, PPP2R5B, PPP2R5C, PPP2R5D, PPP2R5E, PPP3CA, PPP3CB, PPP3CC,
PPP3R1, PPP3R2, PPP4C, PPP4R1, PPP4R2, PPP4R3A, PPP4R3B, PPP4R4, PPP5C, PPP6C, PPP6R1, PPP6R2, PPP6R3, PPRC1, PPT1, PPT2, PPTC7, PPWD1, PPY, PQBP1, PRAC1, PRADC1, PRAF2, PRAM1, PRAME,
PRAP1, PRB4, PRCC, PRCD, PRCP, PRDM10, PRDM11, PRDM14, PRDM15, PRDM16, PRDM2, PRDM4, PRDM5, PRDM8, PRDM9, PRDX1, PRDX2, PRDX3, PRDX4, PRDX5, PRDX6, PREB, PRECSIT, PRELID1, PRELID2,
PRELID3A, PRELID3B, PRELP, PREP, PREPL, PREX1, PREX2, PRF1, PRG2, PRG4, PRH1, PRH2, PRICKLE1, PRICKLE2, PRICKLE3, PRICKLE4, PRIM1, PRIMPOL, PRIP1_HUMAN, PRKAA1, PRKAA2, PRKAB1, PRKACA, PRKACB, PRKACG,
PRKAG1, PRKAG2, PRKAG3, PRKAR1A, PRKAR1B, PRKAR2A, PRKAR2B, PRKCA, PRKCB, PRKCD, PRKCG, PRKCH, PRKCI, PRKCQ, PRKCSH, PRKCZ, PRKD1, PRKD2, PRKD3, PRKDC, PRKG1, PRKG2, PRKN, PRKRA, PRKRIP1,
PRKX, PRL, PRLH, PRLR, PRM1, PRM2, PRMT1, PRMT2, PRMT2IP, PRMT3, PRMT5, PRMT6, PRMT7, PRMT8, PRMT9, PRND, PRNP, PRNT, PROC, PROCA1, PROCR, PRODH, PROK1, PROK2, PROKR1,
PROKR2, PROM1, PROM2, PRORP, PROS1, PROX1, PROX2, PROZ, PRP4K, PRPF18, PRPF19, PRPF38A, PRPF38B, PRPF39, PRPF4, PRPF40A, PRPF40B, PRPF6, PRPF8, PRPH, PRPH2, PRPS1, PRPS1L1, PRPS2, PRPSAP1,
PRPSAP2, PRR11, PRR12, PRR13, PRR15, PRR16, PRR27, PRR4, PRR5, PRR5L, PRR7, PRRC1, PRRC2B, PRRC2C, PRRG1, PRRG3, PRRG4, PRRT2, PRRT3, PRRX2, PRSS1, PRSS12, PRSS16, PRSS21, PRSS22,
PRSS23, PRSS27, PRSS3, PRSS33, PRSS35, PRSS36, PRSS37, PRSS38, PRSS50, PRSS54, PRSS55, PRSS57, PRSS58, PRSS8, PRTFDC1, PRTN3, PRUNE1, PRUNE2, PRX, PRXL2A, PRXL2B, PSAP, PSAPL1, PSAT1, PSCA,
PSD, PSD2, PSD3, PSD4, PSEN1, PSEN2, PSENEN, PSG1, PSG11, PSG2, PSG3, PSG4, PSG5, PSG6, PSG8, PSG9, PSIP1, PSKH1, PSMA1, PSMA2, PSMA3, PSMA4, PSMA5, PSMA6, PSMA7,
PSMA8, PSMB1, PSMB10, PSMB2, PSMB3, PSMB4, PSMB5, PSMB6, PSMB7, PSMC1, PSMC2, PSMC3, PSMC3IP, PSMC4, PSMC5, PSMC6, PSMD1, PSMD10, PSMD11, PSMD12, PSMD13, PSMD14, PSMD2, PSMD3, PSMD4,
PSMD5, PSMD6, PSMD7, PSMD8, PSMD9, PSME1, PSME2, PSME3, PSME3IP1, PSME4, PSMF1, PSMG1, PSMG2, PSORS1C2, PSPC1, PSPH, PSRC1, PSTK, PSTPIP1, PSTPIP2, PTAFR, PTAR1, PTBP1, PTBP2, PTBP3,
PTCD1, PTCD2, PTCD3, PTCH1, PTCHD1, PTCHD3, PTCHD4, PTCRA, PTDSS1, PTDSS2, PTEN, PTER, PTGDR, PTGDR2, PTGDS, PTGER1, PTGER2, PTGER3, PTGER4, PTGES, PTGES2, PTGES3, PTGES3L-AARSD1, PTGFR, PTGFRN,
PTGIR, PTGIS, PTGR1, PTGR2, PTGR3, PTGS1, PTGS2, PTH1R, PTH2, PTH2R, PTHLH, PTK2, PTK2B, PTK6, PTK7, PTMA, PTMS, PTN, PTOV1, PTP4A1, PTP4A2, PTP4A3, PTPA, PTPDC1, PTPMT1,
PTPN1, PTPN11, PTPN12, PTPN13, PTPN14, PTPN18, PTPN2, PTPN20, PTPN21, PTPN22, PTPN23, PTPN3, PTPN4, PTPN5, PTPN6, PTPN7, PTPN9, PTPRA, PTPRB, PTPRC, PTPRCAP, PTPRD, PTPRE, PTPRF, PTPRG,
PTPRJ, PTPRK, PTPRM, PTPRN, PTPRN2, PTPRO, PTPRR, PTPRS, PTPRT, PTPRU, PTPRZ1, PTRH1, PTRH2, PTRHD1, PTS, PTTG1, PTTG1IP, PTX3, PUDP, PUF60, PUM1, PUM2, PUM3, PURA, PURB,
PURG, PUS1, PUS10, PUS3, PUS7, PUS7L, PUSL1, PVALB, PVR, PVRIG, PWP1, PWP2, PWWP2B, PWWP3B, PXDC1, PXDN, PXDNL, PXMP2, PXMP4, PXN, PXT1, PXYLP1, PYCARD, PYCR1, PYCR2,
PYCR3, PYDC1, PYGB, PYGL, PYGM, PYGO1, PYGO2, PYHIN1, PYM1, PYROXD1, PYROXD2, PYURF, PYY, PZP, Q02387_HUMAN, Q2LD45_HUMAN, Q86TU3_HUMAN, Q96MC4_HUMAN, QARS, QCR10_HUMAN, QDPR, QKI, QPCT, QPCTL, QPRT,
QRFPR, QRICH1, QRSL1, QSOX1, QSOX2, QTGAL, QTMAN, QTRT1, QTRT2, R3HCC1, R3HCC1L, R3HDM1, R3HDM2, R3HDM4, RAB10, RAB11A, RAB11B, RAB11FIP1, RAB11FIP2, RAB11FIP3, RAB11FIP4, RAB11FIP5, RAB12, RAB13, RAB14,
RAB15, RAB17, RAB18, RAB1A, RAB1B, RAB20, RAB21, RAB22A, RAB23, RAB24, RAB25, RAB26, RAB27A, RAB27B, RAB28, RAB29, RAB2A, RAB2B, RAB30, RAB31, RAB32, RAB33A, RAB33B, RAB34, RAB35,
RAB37, RAB38, RAB39A, RAB39B, RAB3A, RAB3B, RAB3C, RAB3D, RAB3GAP1, RAB3GAP2, RAB3IL1, RAB3IP, RAB40A, RAB40B, RAB40C, RAB42, RAB43, RAB4A, RAB4B, RAB5A, RAB5B, RAB5C, RAB6A, RAB6B, RAB6C,
RAB7A, RAB8A, RAB8B, RAB9A, RAB9B, RABAC1, RABEP1, RABEP2, RABEPK, RABGAP1, RABGEF1, RABGGTA, RABGGTB, RABIF, RABL2A, RABL2B, RABL3, RABL6, RAC1, RAC2, RAC3, RACGAP1, RACK1, RAD1, RAD17,
RAD18, RAD21, RAD23A, RAD23B, RAD50, RAD51, RAD51B, RAD51D, RAD52, RAD54B, RAD54L, RAD54L2, RAD9A, RAD9B, RADIL, RADX, RAE1, RAET1E, RAF1, RAG1, RAG2, RAI1, RAI14, RAI2, RALA,
RALB, RALBP1, RALGAPA1, RALGAPA2, RALGAPB, RALGDS, RALGPS1, RALGPS2, RALY, RALYL, RAMAC, RAMP1, RAMP2, RAMP3, RAN, RANBP1, RANBP10, RANBP17, RANBP2, RANBP3, RANBP3L, RANBP6, RANBP9, RANGAP1, RANGRF,
RAP1A, RAP1B, RAP1GAP, RAP1GAP2, RAP1GDS1, RAP2A, RAP2B, RAP2C, RAPGEF1, RAPGEF2, RAPGEF3, RAPGEF4, RAPGEF5, RAPGEF6, RAPGEFL1, RAPH1, RAPSN, RARA, RARB, RARG, RARRES1, RARRES2, RARS1, RARS2, RASA1,
RASA2, RASA3, RASA4, RASAL1, RASAL2, RASAL3, RASD1, RASD2, RASEF, RASGEF1A, RASGEF1C, RASGRF1, RASGRF2, RASGRP1, RASGRP2, RASGRP3, RASGRP4, RASIP1, RASL10A, RASL10B, RASL11B, RASL12, RASSF1, RASSF2, RASSF4,
RASSF6, RASSF7, RASSF8, RASSF9, RAVER1, RAVER2, RAX, RAX2, RB1, RB1CC1, RBAK, RBBP4, RBBP5, RBBP6, RBBP7, RBBP8, RBBP8NL, RBBP9, RBCK1, RBFA, RBFOX2, RBFOX3, RBIS, RBKS, RBL1,
RBL2, RBM10, RBM11, RBM12, RBM12B, RBM14, RBM14-RBM4, RBM15, RBM15B, RBM17, RBM18, RBM19, RBM22, RBM23, RBM24, RBM25, RBM26, RBM27, RBM28, RBM3, RBM33, RBM34, RBM38, RBM39, RBM4,
RBM41, RBM42, RBM43, RBM44, RBM46, RBM47, RBM48, RBM4B, RBM5, RBM6, RBM7, RBMS1, RBMS2, RBMS3, RBMX, RBMX2, RBMXL1, RBMXL2, RBMXL3, RBMY1A1, RBMY1D, RBMY1F, RBMY1J, RBP1, RBP2,
RBP4, RBP5, RBP7, RBPJ, RBPMS, RBPMS2, RBSN, RBX1, RC3H1, RC3H2, RCAN1, RCAN2, RCAN3, RCBTB1, RCBTB2, RCC1, RCC1L, RCC2, RCCD1, RCE1, RCHY1, RCL1, RCN1, RCN2, RCN3,
RCOR1, RCOR2, RCOR3, RCSD1, RCVRN, RD3, RDH10, RDH11, RDH12, RDH14, RDH16, RDH5, RDH8, RDX, REC114, REC8, RECK, RECQL, RECQL5, REEP1, REEP2, REEP3, REEP4, REEP5, REEP6,
REG1A, REG1B, REG3A, REG3G, REG4, REL, RELA, RELB, RELL1, RELL2, RELN, RELT, REM1, REM2, REN, RENBP, REP15, REPIN1, REPS1, REPS2, RER1, RERE, RERG, RERGL, RESP18,
REST, RET, RETN, RETNLB, RETREG1, RETREG2, RETREG3, RETSAT, REV1, REV3L, REXO1, REXO1L1P, REXO2, REXO4, RFC1, RFC3, RFC4, RFC5, RFESD, RFFL, RFK, RFLNA, RFLNB, RFPL1, RFPL2,
RFPL3, RFPL4B, RFT1, RFTN1, RFTN2, RFWD3, RFX1, RFX2, RFX3, RFX4, RFX5, RFX6, RFX7, RFX8, RFXANK, RFXAP, RGCC, RGL1, RGL2, RGL3, RGL4, RGMA, RGMB, RGN, RGP1,
RGPD1, RGPD2, RGPD4, RGPD5, RGPD6, RGPD8, RGR, RGS1, RGS10, RGS11, RGS12, RGS13, RGS14, RGS16, RGS17, RGS18, RGS19, RGS2, RGS20, RGS21, RGS22, RGS3, RGS4, RGS5, RGS6,
RGS7, RGS7BP, RGS8, RGS9, RGS9BP, RGSL1, RHAG, RHBDD1, RHBDD3, RHBDF1, RHBDF2, RHBDL2, RHBDL3, RHBG, RHCE, RHCG, RHD, RHEB, RHEBL1, RHNO1, RHO, RHOA, RHOB, RHOBTB1, RHOBTB2,
RHOBTB3, RHOC, RHOD, RHOF, RHOG, RHOJ, RHOQ, RHOT1, RHOT2, RHOU, RHOXF1, RHOXF2, RHPN1, RHPN2, RIBC2, RIC1, RIC3, RIC8A, RIC8B, RICTOR, RIDA, RIF1, RIGI, RILP, RILPL1,
RILPL2, RIMBP2, RIMKLA, RIMKLB, RIMS1, RIMS2, RIMS3, RIMS4, RIN1, RIN2, RIN3, RINL, RINT1, RIOK1, RIOK2, RIOK3, RIPK1, RIPK2, RIPK3, RIPK4, RIPOR1, RIPOR2, RIPPLY3, RIT1, RIT2,
RITA1, RLBP1, RLF, RLIG1, RLIM, RLN1, RLN2, RMC1, RMDN1, RMDN2, RMDN3, RMI1, RMI2, RMND1, RMP64, RNASE1, RNASE10, RNASE11, RNASE13, RNASE2, RNASE3, RNASE4, RNASE6, RNASE7, RNASE9,
RNASEH1, RNASEH2A, RNASEH2B, RNASEH2C, RNASEK, RNASEL, RNASET2, RND1, RND2, RND3, RNF10, RNF103, RNF11, RNF111, RNF112, RNF113A, RNF113B, RNF114, RNF115, RNF121, RNF122, RNF123, RNF125, RNF126, RNF128,
RNF13, RNF130, RNF133, RNF135, RNF138, RNF139, RNF14, RNF141, RNF144A, RNF144B, RNF145, RNF146, RNF148, RNF149, RNF150, RNF152, RNF157, RNF166, RNF167, RNF168, RNF169, RNF17, RNF170, RNF175, RNF180,
RNF181, RNF182, RNF183, RNF185, RNF186, RNF187, RNF19A, RNF19B, RNF2, RNF20, RNF207, RNF208, RNF212, RNF213, RNF214, RNF216, RNF217, RNF220, RNF223, RNF24, RNF25, RNF26, RNF31, RNF32, RNF34,
RNF38, RNF4, RNF40, RNF41, RNF43, RNF44, RNF5, RNF6, RNF7, RNF8, RNFT1, RNFT2, RNGTT, RNH1, RNLS, RNMT, RNPC3, RNPEP, RNPEPL1, RNPS1, RO60, ROBO1, ROBO2, ROBO4, ROCK1,
ROCK2, ROGDI, ROM1, ROMO1, ROPN1, ROPN1B, ROPN1L, ROR1, ROR2, RORA, RORB, RORC, RP1, RP1L1, RP2, RP9, RPA1, RPA2, RPA3, RPAIN, RPAP1, RPAP2, RPE, RPE65, RPF1,
RPF2, RPGR, RPGRIP1, RPGRIP1L, RPH3A, RPH3AL, RPIA, RPL10, RPL10A, RPL10L, RPL11, RPL12, RPL13, RPL13A, RPL14, RPL15, RPL17, RPL18, RPL18A, RPL19, RPL21, RPL22, RPL22L1, RPL23, RPL23A,
RPL24, RPL26, RPL26L1, RPL27, RPL27A, RPL28, RPL29, RPL3, RPL30, RPL31, RPL32, RPL34, RPL35, RPL35A, RPL36, RPL36A, RPL36AL, RPL37, RPL37A, RPL38, RPL39, RPL39L, RPL3L, RPL4, RPL41,
RPL5, RPL6, RPL7, RPL7A, RPL7L1, RPL8, RPL9, RPLP0, RPLP1, RPLP2, RPN1, RPN2, RPP14, RPP25, RPP25L, RPP30, RPP38, RPP38-DT, RPP40, RPRD1A, RPRD1B, RPRM, RPRML, RPS10, RPS11,
RPS12, RPS13, RPS14, RPS15, RPS15A, RPS16, RPS17, RPS19, RPS19BP1, RPS2, RPS20, RPS21, RPS23, RPS24, RPS25, RPS26, RPS27, RPS27A, RPS27L, RPS28, RPS29, RPS3, RPS3A, RPS4X, RPS4Y1,
RPS5, RPS6, RPS6KA1, RPS6KA2, RPS6KA3, RPS6KA4, RPS6KA5, RPS6KA6, RPS6KB1, RPS6KB2, RPS6KC1, RPS6KL1, RPS7, RPS8, RPSA, RPTN, RPTOR, RPUSD1, RPUSD2, RPUSD3, RPUSD4, RRAD, RRAGA, RRAGB, RRAGC,
RRAGD, RRAS, RRAS2, RRBP1, RREB1, RRH, RRM1, RRM2, RRM2B, RRN3, RRP1, RRP12, RRP15, RRP1B, RRP36, RRP7A, RRP8, RRP9, RRS1, RS1, RSAD1, RSBN1, RSBN1L, RSF1, RSL1D1,
RSL24D1, RSPH1, RSPH4A, RSPH6A, RSPH9, RSPO1, RSPO2, RSPO3, RSPRY1, RSRC1, RSRC2, RSU1, RTBDN, RTCA, RTCB, RTEL1, RTF1, RTKN, RTKN2, RTL10, RTL4, RTN1, RTN2, RTN3, RTN4,
RTN4IP1, RTN4R, RTN4RL1, RTP1, RTP2, RTP4, RTP5, RTRAF, RTTN, RUBCN, RUFY1, RUFY2, RUFY3, RUFY4, RUNDC3A, RUNX1, RUNX1T1, RUNX2, RUNX3, RUSC1, RUSC2, RUSF1, RUVBL1, RUVBL2, RWDD3,
RXFP1, RXFP3, RXFP4, RXRA, RXRB, RXRG, RXYLT1, RYBP, RYK, RYR1, RYR2, RYR3, S100A1, S100A10, S100A11, S100A12, S100A13, S100A14, S100A16, S100A2, S100A3, S100A4, S100A5, S100A6, S100A7,
S100A7A, S100A8, S100A9, S100B, S100P, S100PBP, S100Z, S1PR1, S1PR2, S1PR3, S1PR4, S1PR5, SAA1, SAA2, SAA4, SAAL1, SAC3D1, SACK1D, SACK1G, SACK1H, SACM1L, SACS, SAE1, SAFB, SAFB2,
SAG, SALL1, SALL2, SAMD1, SAMD11, SAMD4A, SAMD4B, SAMD8, SAMD9, SAMD9L, SAMHD1, SAMM50, SAMSN1, SAP130, SAP18, SAP25, SAP30, SAP30BP, SAP30L, SAPCD2, SAR1A, SAR1B, SARAF, SARDH, SARM1,
SARNP, SARS1, SARS2, SART1, SART3, SASH1, SASH3, SASS6, SAT1, SAT2, SATB1, SATB2, SATL1, SAV1, SAXO1, SAXO4, SAXO6, SAYSD1, SBDS, SBF1, SBF2, SBNO1, SBNO2, SBSN, SBSPON,
SC5D, SCAF1, SCAF11, SCAF4, SCAF8, SCAI, SCAMP2, SCAMP3, SCAMP4, SCAMP5, SCAND1, SCAND3, SCAP, SCAPER, SCARA3, SCARA5, SCARB1, SCARB2, SCARF1, SCARF2, SCCPDH, SCD, SCD5, SCEL, SCFD1,
SCFD2, SCG2, SCG3, SCG5, SCGB1A1, SCGB1D1, SCGB1D2, SCGB2A1, SCGB3A1, SCGB3A2, SCGN, SCHIP1, SCIMP, SCIN, SCLT1, SCLY, SCMH1, SCML1, SCML2, SCML4, SCN10A, SCN11A, SCN1A, SCN1B, SCN2A,
SCN2B, SCN3A, SCN3B, SCN4A, SCN4B, SCN5A, SCN7A, SCN9A, SCNM1, SCNN1A, SCNN1B, SCNN1D, SCNN1G, SCO1, SCO2, SCOC, SCP2, SCPEP1, SCRG1, SCRIB, SCRN1, SCRN2, SCRN3, SCRT1, SCTR,
SCUBE3, SCYL1, SCYL2, SCYL3, SDAD1, SDC1, SDC2, SDC3, SDC4, SDCBP, SDCBP2, SDCCAG8, SDE2, SDF2, SDF2L1, SDF4, SDHA, SDHAF1, SDHAF2, SDHAF3, SDHB, SDHC, SDHD, SDIM1, SDK1,
SDK2, SDR16C5, SDR39U1, SDR42E1, SDR9C7, SDS, SDSL, SEC11A, SEC11C, SEC13, SEC14L1, SEC14L2, SEC14L4, SEC14L5, SEC16A, SEC16B, SEC22A, SEC22C, SEC23A, SEC23B, SEC23IP, SEC24A, SEC24B, SEC24C, SEC24D,
SEC31A, SEC31B, SEC61A1, SEC61A2, SEC61B, SEC61G, SEC62, SEC63, SECISBP2, SECISBP2L, SECTM1, SEH1L, SEL1L, SEL1L2, SEL1L3, SELE, SELENBP1, SELENOH, SELENOI, SELENOM, SELENON, SELENOP, SELENOS, SELENOW, SELL,
SELP, SELPLG, SEM1, SEMA3A, SEMA3C, SEMA3D, SEMA3E, SEMA3F, SEMA3G, SEMA4A, SEMA4B, SEMA4C, SEMA4D, SEMA4F, SEMA4G, SEMA5B, SEMA6A, SEMA6B, SEMA6C, SEMA6D, SEMA7A, SEMG1, SEMG2, SENP1, SENP2,
SENP3, SENP5, SENP6, SENP7, SENP8, SEPHS1, SEPHS2, SEPSECS, SEPTIN1, SEPTIN10, SEPTIN11, SEPTIN12, SEPTIN14, SEPTIN2, SEPTIN3, SEPTIN4, SEPTIN5, SEPTIN6, SEPTIN7, SEPTIN8, SERAC1, SERBP1, SERF1A, SERF1B, SERF2,
SERGEF, SERHL2, SERINC1, SERINC2, SERINC3, SERINC4, SERINC5, SERP1, SERP2, SERPINA1, SERPINA10, SERPINA12, SERPINA3, SERPINA4, SERPINA5, SERPINA6, SERPINA7, SERPINA9, SERPINB1, SERPINB10, SERPINB13, SERPINB2, SERPINB3, SERPINB4, SERPINB5,
SERPINB6, SERPINB7, SERPINB8, SERPINB9, SERPINC1, SERPIND1, SERPINE1, SERPINE2, SERPINF1, SERPINF2, SERPING1, SERPINH1, SERPINI1, SERPINI2, SERTAD1, SERTAD2, SERTAD3, SERTAD4, SERTM1, SESN1, SESN2, SESN3, SESTD1, SET, SETBP1,
SETD1A, SETD1B, SETD2, SETD3, SETD4, SETD6, SETD7, SETD9, SETDB1, SETDB2, SETMAR, SETX, SEZ6, SEZ6L, SEZ6L2, SF1, SF3A1, SF3A2, SF3A3, SF3B1, SF3B2, SF3B3, SF3B5, SFI1, SFMBT1,
SFMBT2, SFN, SFPQ, SFR1, SFRP1, SFRP2, SFRP4, SFRP5, SFSWAP, SFT2D2, SFTA3, SFTPA1, SFTPA2, SFTPB, SFTPC, SFTPD, SFXN1, SFXN2, SFXN3, SFXN4, SFXN5, SG223_HUMAN, SGCA, SGCB, SGCD,
SGCE, SGCZ, SGF29, SGIP1, SGK1, SGK2, SGK3, SGMS1, SGMS2, SGO1, SGO2, SGPL1, SGPP1, SGPP2, SGSH, SGSM1, SGSM2, SGSM3, SGTA, SH2B1, SH2B3, SH2D1A, SH2D1B, SH2D2A, SH2D3A,
SH2D3C, SH2D4A, SH2D5, SH2D6, SH3BGR, SH3BGRL, SH3BGRL2, SH3BGRL3, SH3BP1, SH3BP2, SH3BP4, SH3BP5, SH3BP5L, SH3D19, SH3GL1, SH3GL2, SH3GL3, SH3GLB1, SH3GLB2, SH3KBP1, SH3PXD2A, SH3PXD2B, SH3RF1, SH3RF2, SH3RF3

Term: animal
Any of a kingdom (Animalia) of living things including many-celled organisms and often many of the single-celled ones (as protozoans) that typically differ from plants in having cells without cellulose walls, in lacking chlorophyll and the capacity for photosynthesis, in requiring more complex food materials (as proteins), in being organized to a greater degree of complexity, and in having the capacity for spontaneous movement and rapid motor responses to stimulation.
Identifier: BTO:0000042
Parent terms: is a tissues, cell types and enzyme sources
Child terms with annotated genes: whole body (15956)
